Organism: Homo sapiens
Source: ChEA3 tissue library, endocrine glands
Content: genes co-expressed with the factor in samples of this tissue

Co-expressed genes (300):
UBASH3A, IGHJ3P, TRAC, IGKJ5, IGKV1-12, ZAP70, SASH3, ITGAL, GPR174, FCRL3, CCR2, IL16, SIT1, TRBC1, IKZF1, PTPRC, MS4A1, IGHJ5, CR2, FAM30B, P2RY10, IGHV2-5, GBP5, TRBJ1-5, RP11-402J7.2,
CD2, IGKV6-21, IGHV2-26, TRAF3IP3, IGKV1D-39, TIGIT, TRAJ3, IGKC, FCRL4, IGKV1-5, IGHJ4, IGKV4-1, TOMM20P2, IGKV3-20, IGHV3-21, IGHV4-59, SH2D1A, TRBC2, RP11-1094M14.8, IGHM, TRAV3, CORO1A, CCL19, LCK, IGHV3-48,
TRAJ12, TRAV23DV6, JCHAIN, ASS1P1, CARD11, ARHGAP30, TRAJ6, ZNF831, IGLV3-1, TRAJ10, TRAV8-6, IGHV3-66, IGHV3-30, CXorf65, CD79B, BTG1P1, IGHV4-39, RP11-686D22.10, IGHV1-18, TRAJ18, RP11-91K8.4, IGKJ4, CD96, TRAJ7, TRGV9,
FAM30C, GZMK, CD3E, TRBJ1-2, IGHV3-7, DTHD1, NPAP1P4, TRBJ1-6, STAP1, TRBV19, IGKV1-6, TRAJ1, TRAJ32, KLRB1, TRBJ1-3, IGHV3-33, BTN1A1, IGKV1-16, CD3D, IGKV3-11, TRAJ26, IGHV3-23, IGHV1-69-2, LTB, IGKV1-33,
CCR7, IGHG3, UBD, GLYATL1B, IGKV2-28, IRF4, IGLV2-14, IRAG2, TRGC1, TRGV10, IGKV1-9, TRBV20-1, TRAJ22, TRBJ1-4, RPL32P1, S1PR4, LTF, IGKV1-17, TBC1D10C, FCRLA, IGKV1D-16, CD19, IGLL5, IGHJ1, CTLA4,
OR2I1, CD7, IGHV4-4, IGKV1-27, TRAJ19, RASAL3, IGKV2D-28, PDCD1, TRAV6, TRAJ17, CD5, TRAV12-1, ATP2A3, GAPT, CIITA, IGHV3-74, IGHV3-11, GVINP1, ADAMDEC1, E2F3P1, TRAV29DV5, IGHJ2, IGLC1, IGHV1-67, IGKJ1,
IGLJ1, IGHV1-24, IGHD, TRAJ11, TRBV4-2, IL2RG, TRAJ33, IL2RB, GZMA, NLRC5, IKZF3, TRAJ29, IGHG4, TRBV4-1, IGKV2D-30, IL10RA, NCKAP1L, TRBV2, CH17-224D4.1, DOCK2, IGKV6D-21, TRAJ20, TRBV30, PTPRCAP, IGHV3-53,
TRAV13-2, TRGC2, IGLV3-21, EVL, TRAJ28, TRAV38-2DV8, IGHV3-60, TRAJ16, CD8A, TRAV41, TRAV2, AC009286.1, RP11-444B24.2, CD37, HLA-DRA, TRAJ14, PTGDR, TRBV6-2, IGHV1OR15-4, RP11-361C13.1, BTN3A1, IGKJ2, TRAJ39, TRAJ38, CPNE5,
TRBV3-1, TRDV1, IGKV2-24, TRAJ31, IGHV1-3, ADAM28, LRRC18, AKNA, CCR5, ARHGAP45, IGHV5-78, TRAV1-1, TRAJ24, TRAV5, TRBJ1-1, TRAJ13, NUP210, TRAJ4, KRT17P8, TMC8, IGKV1-8, IGLV5-37, HLA-F, TRAJ27, TRAV35,
IGKJ3, IGLV2-11, IGHV4-34, TRBV18, ENPP7, TNFRSF13B, GIMAP1-GIMAP5, TRAV38-1, NAPSB, TRAV1-2, ITGB2, BNIP3P41, IGLV3-19, CH17-212P11.4, TRAV22, ENTHD1, CXCR6, TRAJ44, IGHEP2, IGHJ2P, ITGA4, HLA-DPB1, IGKV1D-37, AL078584.1, IGKV3-15,
RTP5, IGLV1-47, IGHV3-43, IGHV6-1, IGHV1OR15-1, RP11-294C11.4, IGHV1-45, BTN3A3, IGLV1-50, CSF2RB, IGKV1-39, IGLV4-69, IGLV2-8, IGHV3-49, IGLC2, RP11-203M5.6, CH17-60O17.7, AC233755.1, TRAJ23, IGLV3-25, TRAV16, TRBV29-1, CH17-224D4.2, HLA-DPA1, CXCL9,
IGHV3-6, CD52, IGLV9-49, FCGR2B, IGLV1-36, IGHV1-17, TRAJ35, IGLV2-5, RP11-294C11.5, CD8B, TRAJ5, OAS2, DOCK8, TRAV21, ADGRG5, IGHV3-38, TRAJ36, IGHV3-42, IGHV1OR15-9, IGLV1-40, IGKV2-26, AC103563.4, TRAV24, IGKV2D-29, P2RY8

Transcription factor: HSF5 (heat shock transcription factor 5)
